# mismatch base pair DNA N-glycosylase activity

Organism: Schizosaccharomyces pombe
Source: Gene Ontology annotations
Aspect: molecular function
Evidence codes: IEA electronic annotation

Catalysis of the removal of single bases present in mismatches by the cleavage the N-C1' glycosidic bond between the target damaged DNA base and the deoxyribose sugar. The reaction releases a free base and leaves an apurinic/apyrimidinic (AP) site.

Genes annotated directly (1):
- thp1 (uracil DNA N-glycosylase Thp1): enables, IEA

Further genes annotated to more specific terms (1):
- myh1 (DNA adenine glycosylase Myh1)

Identifier: GO:0000700
Parent terms: is a DNA N-glycosylase activity
Child terms with annotated genes: purine-specific mismatch base pair DNA N-glycosylase activity (1); pyrimidine-specific mismatch base pair DNA N-glycosylase activity (1)
